# integrin-mediated signaling pathway

Organism: Danio rerio
Source: Gene Ontology annotations
Aspect: biological process
Evidence codes: IBA biological aspect of ancestor; IEA electronic annotation

The series of molecular signals initiated by an extracellular ligand binding to an integrin on the surface of a target cell, and ending with the regulation of a downstream cellular process, e.g. transcription.

Genes annotated directly: involved in, IEA (7):
fermt1, fermt2, fermt3a, fermt3b, fyb1a, fyb1b, si:ch73-40i7.2

Genes annotated directly: involved in, IBA (19):
adam15 cfap77 itga1 itga10 itga11a itga11b itga2.2 itga2.3 itga3a itga6l itga8 itga9 itgae.2 itgb1a itgb2 itgb5 itgb6 sema7a zyx

Identifier: GO:0007229
Synonyms: integrin-mediated signalling pathway
Parent terms: is a cell surface receptor signaling pathway
